Organism: Saccharomyces cerevisiae
Source: YeastEnrichr library GO Biological Process 2018
Set type: genes annotated to a Gene Ontology biological process

Genes (12):
- MRC1 (chromatin-modulating protein MRC1)
- EFT2 (elongation factor 2)
- MRPL11 (mitochondrial 54S ribosomal protein uL10m MRPL11)
- RPS4B (40S ribosomal protein eS4 RPS4B)
- GAT3 (Gat3p)
- HBS1 (ribosome dissociation factor GTPase HBS1)
- YEF3 (translation elongation factor EF-3)
- THO1 (Tho1p)
- EFT1 (elongation factor 2)
- RPS0A (40S ribosomal protein uS2 RPS0A)
- GAT4 (Gat4p)
- RPS0B (40S ribosomal protein uS2 RPS0B)

Gene list: RPS4A
